Organism: Gallus gallus
Source: Gene Ontology annotations
Aspect: biological process
Evidence codes: IEA electronic annotation; ISS sequence or structural similarity

Genes annotated directly (2):
- GSN (gelsolin): involved in, IEA
- MYOG (myogenin): involved in, IEA; ISS

Further genes annotated to more specific terms (1):
CFLAR

GO term: striated muscle atrophy
A process, occurring in striated muscle, that is characterized by a decrease in protein content, fiber diameter, force production and fatigue resistance in response to different conditions such as starvation, aging and disuse.
Identifier: GO:0014891
Parent terms: is a striated muscle adaptation; is a muscle atrophy
Child terms with annotated genes: skeletal muscle atrophy (1)
